Organism: Mus musculus
Source: MSigDB 2026.2.Mm, GO biological process

Members (41):
- Dvl1 (dishevelled segment polarity protein 1)
- Med12 (mediator complex subunit 12)
- Ptk7 (PTK7 protein tyrosine kinase 7)
- Fzd6 (frizzled class receptor 6)
- Dact1 (dishevelled-binding antagonist of beta-catenin 1)
- Spef1 (sperm flagellar 1)
- Mks1 (MKS transition zone complex subunit 1)
- Mllt3 (myeloid/lymphoid or mixed-lineage leukemia; translocated to, 3)
- Ankrd6 (ankyrin repeat domain 6)
- Nkd1 (naked cuticle 1)
- Ror2 (receptor tyrosine kinase-like orphan receptor 2)
- Lrp6 (low density lipoprotein receptor-related protein 6)
- Dvl2 (dishevelled segment polarity protein 2)
- Wnt7b (WNT family member 7B)
- Grhl3 (grainyhead like transcription factor 3)
- Vangl2 (VANGL planar cell polarity 2)
- Ccdc88c (coiled-coil domain containing 88C)
- Dab2 (disabled 2, mitogen-responsive phosphoprotein)
- Abl2 (ABL proto-oncogene 2, non-receptor tyrosine kinase)
- Wnt7a (WNT family member 7A)
- Fzd2 (frizzled class receptor 2)
- Celsr1 (cadherin, EGF LAG seven-pass G-type receptor 1)
- Plekha4 (pleckstrin homology domain containing A4)
- Sfrp1 (secreted frizzled-related protein 1)
- Cthrc1 (collagen triple helix repeat containing 1)
- Znrf3 (zinc and ring finger 3)
- Fzd1 (frizzled class receptor 1)
- Wnt11 (WNT family member 11)
- Abl1 (Abl proto-oncogene 1, non-receptor tyrosine kinase)
- Celsr3 (cadherin, EGF LAG seven-pass G-type receptor 3)
- Wnt5a (WNT family member 5A)
- Dvl3 (dishevelled segment polarity protein 3)
- Sfrp5 (secreted frizzled-related sequence protein 5)
- Fzd3 (frizzled class receptor 3)
- Nphp3 (nephronophthisis 3 (adolescent))
- Sfrp2 (secreted frizzled-related protein 2)
- Gpc3 (glypican 3)
- Wnt9b (WNT family member 9B)
- Ryk (receptor-like tyrosine kinase)
- Rac1 (Rac family small GTPase 1)
- Prickle1 (prickle planar cell polarity protein 1)

Gene set: GOBP_WNT_SIGNALING_PATHWAY_PLANAR_CELL_POLARITY_PATHWAY
Wnt signaling pathway, planar cell polarity pathway
Exact source: GO:0060071
